Organism: Homo sapiens
Source: Enrichr library Rummagene signatures
Set type: gene sets mined from supplementary tables of open-access papers
Resource: https://rummagene.com/

Labelled up (680):
MAP1B, AMMECR1, ITM2B, PGF, TCEAL1, RGS16, PRSS23, NUCB1, PHLDB1, IL6ST, RIPOR3, FRZB, SERPINF1, MSC, CITED2, TWIST2, PDE3A, PALLD, CYBA, STOM, CCPG1, SIDT2, GLIPR2, CRISPLD2, MEF2C,
HSP90B2P, TLR4, GJA4, HTRA1, CNBP, SPRY4, HLA-DRA, PRNP, SCPEP1, SON, GFPT2, HSP90B1, C7, CTSD, HS3ST3B1, HLA-DRB4, ABCA8, PTPN1, GPX3, VAMP2, PRKG1, DENND2A, EID1, CTSF, CTSL,
TIMP2, TAGLN2, PIM1, PRICKLE2, S1PR3, SAMHD1, TGFB1, BMP5, PTPRN2, SAMD11, C1S, MSRB3, HYCC1, TGFBI, FKBP7, WFDC1, GYG1, BMP1, RERG, STEAP4, CLIC4, TCF25, FBLN5, GABARAPL2, VEGFC,
SGCA, FXYD5, PDLIM4, LHX2, HOXB2, SEMA5A, SLC2A14, TMEM204, NID1, SLC2A3, FILIP1, ACTA2, SYTL2, CNN3, RBMS3, HLA-DRB3, NGFR, TMEM255B, CCBE1, MYLK, TMEM98, FXYD6, RCN3, GAS1, TNS2,
PTGDS, CD14, ACTN1, OLFML3, PLEKHO1, TMEM47, LDHA, FTH1, NPDC1, CDH19, CCNI, CNTFR, TP53RK, ANGPTL4, ROBO1, ADAMTS2, COL14A1, ANTXR2, BATF3, FILIP1L, MAGEH1, PLAT, SNAI2, NUPR1, CALU,
CCDC146, PCSK7, THBS1, TSLP, JADE1, KCNJ8, TGFB1I1, FHL1, THY1, SNCA, SEPTIN4, PKIG, SFRP1, MMP23B, LTBP4, MXRA8, UBE2E2, F3, NAAA, PPIB, TCF21, ATP1B3, PELO, ARHGAP10, HIC1,
APOE, CALCRL, SOCS1, EIF4A1, CKB, OST4, LGALS3BP, IFNGR1, PTN, KLF7, DEGS1, BAG2, ISCU, MMP2, COL16A1, ADGRE5, VASN, HGF, ABCC9, PROCR, PAM, PNISR, TUBB6, TNXB, FSTL1,
PRELP, COL5A2, HHIP, UACA, SSTR2, RAMP1, ATRAID, HAS2, COXFA4, KCTD12, LIMS1, TANC1, QSOX1, BMP10, ANGPTL6, NDN, P4HA2, GSN, PHLDA1, ESAM, CH25H, ANGPTL2, EPS8, TSC22D3, TMEM50A,
COL6A1, BMPER, ARRDC3, LTBP1, IFITM1, AEBP1, FN1, OAT, POSTN, NID2, SH3BGRL, HSPB6, P3H2, FGL2, UBB, HMCN1, SERPINB6, ST3GAL4, ITGA9, HAT1, IGFBP4, SGCD, TMEM59, CHST12, BCL6,
ECM2, GSTM1, CEBPB, CEBPD, CFH, MRAS, PAMR1, ARMCX1, ADH1B, CDC42EP3, CALD1, ZNF503, CAB39L, ABI3BP, MT1X, PCDH9, SORBS1, LIX1L, ARL6IP5, JDP2, ENG, RARRES2, TGFBR2, CPQ, PLD3,
COL1A1, SRPX2, INAFM1, AP2M1, GADD45B, IGFBP3, PYHIN1, IL33R, CCDC3, CD74, TM2D1, SPRY2, TNFRSF11B, NEXN, MOK, TNFSF12, TCF4, SSPN, SPARC, GPR183, NPC2, IFI27, RASGEF1B, S100A13, CTSK,
LMNA, PLOD1, FBLN2, CD63, SIRAL2, PEG3, COL12A1, ARHGDIB, IFITM2, KCNE4, RPP25, NTF3, ELN, PLPP1, TCEAL7, CSRP1, CXCL14, ASAP1, PLAGL1, ITM2C, C1QTNF1, HLA-DRB5, SGK1, SLIT3, COLEC10,
FHL3, LRRC17, IGFBP6, ADAMTS13, SMIM3, FIBIN, CCL2, ITGA1, HCLS1, COL6A2, COXFA4L2, CNTN4, HLA-DQA2, PLS3, GPC3, FCGRT, GRK5, STING1, ZEB2, GRN, GEM, ECM1, DDR2, CCDC85B, CAVIN1,
ADAMTS1, MICALL2, FAM180A, SERINC3, ST6GAL2, NR1H4, MYH10, NFASC, PTGIR, DOK5, HSBP1, SOCS3, GPNMB, FERMT2, EDNRB, PRKAR2B, CD99, RBP1, KLF9, FXYD1, APOL1, SRI, COLEC11, GNG11, CELF2,
A2M, CPED1, CALR, MYL9, SLC38A2, ANTXR1, CDC42EP5, MPZL1, NFIA, SEPTIN11, TSC22D1, CD44, CYGB, HLA-DQB2, WIPF1, MFAP4, FOXO3, MASP1, HLA-DMA, FBLN1, OGN, B2M, TMEM176A, ID3, ECRG4,
LOXL1, GLT8D2, RSPO3, VIM, NNMT, PDE1A, ANK3, ADGRL2, CHRD, ASPN, COL6A3, GUCY1A1, LDB2, ABCA6, NOP56, IGFBP5, PLAC9, AGTR1, FGF7, GUCY1B1, PTEN, ANXA1, TNFRSF1A, DPT, LY96,
PPP1R14A, MT2A, EVA1B, TAGLN, PGM3, PPP1R12B, IFI27L1, ADGRE2, SERPINE2, LIFR, NPY1R, HLX, G0S2, ABCA1, BNIP3L, BST1, OSMR, CD4, IFI27L2, RAB34, IGFBP7, KDELR2, NDRG2, KCNK6, CTSC,
ANXA6, STAT3, GPC6, COL4A2, TSPAN4, SMTN, PSAP, FKBP10, CERCAM, CAVIN3, TFPI, TRIB2, C1R, CNPY4, EPHX1, AKAP12, ACSL3, LUM, ITGBL1, LRAT, FMOD, DNASE1L3, HDGFL3, PLPP3, SELENBP1,
SGCE, FTL, MAP1LC3A, GLIPR1, SYT1, MFGE8, MXRA7, DMD, ARL13B, CLDN11, BST2, RBMS1, PTH1R, KAZN, NR2F1, RGS5, PDLIM3, RGCC, CRTAP, PLTP, GSTA1, TP53I13, RELN, LRRC32, SH3BP5,
BMPR2, EGFL7, RNF150, PPIL4, PMP22, ADM, EFEMP2, TNXA, TMEM70, PTGER2, TYROBP, LAMA2, EFEMP1, GATA6, CIRBP, CAV1, VCAM1, EMP3, LBH, APOL2, PLEKHH2, COL25A1, CD302, SOCS2, MMP19,
ZBTB16, PODN, CCDC80, HK1, NEURL1B, SPARCL1, DBH, HLA-DQA1, RRAS, PDGFRB, INMT, MATN2, FXYD6P3, HLA-DMB, MGP, KIAA0040, GSTA2, VIPR1, PDK4, PCOLCE, SCARA5, SELENOP, DSE, RORA, RFTN1,
LRP1, TMEM165, LRPAP1, PLAU, TXNIP, SERPINH1, SPRY1, SELENOF, ADGRA2, ARID5B, DPYSL2, EPAS1, STEAP2, GPM6A, CTSV, HAND2, PDIA3, CD248, DAAM1, PROS1, LY6E, RND3, IKBIP, SYNPO2, HLA-DRB1,
PDGFRA, PAG1, PLXDC2, CSNK1A1, SRPX, DLC1, TMED2, NTRK2, CST3, GAS6, COL4A1, ZFP36L2, CBLB, RNF146, ALDH1A1, F10, ARID5A, EVI5, USP53, ADH1A, TNFSF12-TNFSF13, ADAMTSL2, COTL1, FEZ1, COL3A1,
PLIN3, RECK, NPTN, HILPDA, OLFML1, PXDN, KANK1, CREB3L1, MEGF6, COL4A4, MICOS10-NBL1, NPR3, FBN1, GJA1, NRP2, HAS1, TMEM100, CCN1, IL1R1, GMFG, PCSK5, IFITM3, TPM2, CCL21, ANGPTL1,
GSTM5, SVEP1, REXO2, RGS2, SLC16A1, LIMA1, ADCY3, HLA-DQB1, EMP1, DCN, LAMB1, TSPYL2, TIMP3, ARHGAP15, ANKS1A, THBD, CHID1, LAPTM4A, GGT5, TBXA2R, NFATC2, CHIC2, GSTM3, TGFBR3, GNB4,
NBL1, CXCL12, RGS4, COL1A2, TMSB4X, VCL, AXL, MARCKS, PPIC, HMOX2, MORF4L2, TIMP1, MLLT11, SEPTIN7, SPON2, GSTA3, BSG, TUSC3, EMILIN1, GSTA5, SELENOM, LGALS1, BGN, F2R, MNDA,
CALHM2, CNRIP1, DKK3, ADH1C, ADAMTSL3, PTGIS, ID4, MORF4L1, DACT1, HSPA2, TWSG1, CYBRD1, SRGN, ISLR, ZNF703, BMERB1, FHL2, SEC62, COX7A1, THBS2, CD81, LAMP1, CLEC11A, TRAM2, PDLIM7,
LHFPL6, AOC3, PSIP1, TLCD4, COL5A1

Set: PMC8121977-mmc5.xlsx-Up In HSC Vs CC-Gene
Study: PMC8121977
